# tibial muscular dystrophy

Organism: Xenopus tropicalis
Source: Alliance of Genome Resources disease annotations
Evidence codes: IEA electronic annotation

A distal myopathy that is characterized by autosomal dominant inheritance of late-onset muscular dystrophy beginning in the anterior compartment of the legs that has material basis in heterozygous mutation in the gene encoding the giant skeletal muscle protein titin (TTN) on chromosome 2q31.

Associated genes (1):
- ttn (titin): implicated via orthology, IEA based on TTN (Hsa), Ttn (Mmu)

Identifier: DOID:0111078
Synonyms: distal titinopathy; Finnish Markesbery muscular dystrophy; Finnish tibial muscular dystrophy; tardive tibial muscular dystrophy; tibial muscular dystrophies; TMD
Parent terms: is a autosomal dominant disease; is a distal myopathy
